Transcription factor: NFYC (nuclear transcription factor Y subunit gamma)
Species: Homo sapiens
Database: ChEA3 tissue library, other lower GI
Content: genes co-expressed with the factor in samples of this tissue

Co-expressed genes (300):
APEX1, PRDX2, EIF3F, IDH3B, STX10, WDR46, BABAM1, IGBP1, F10, SNHG32, IKBKG, R3HCC1, RBM4, RPP25L, HAAO, CDK4, AVPI1, EGLN2, RPLP1, NDUFA8, PCIF1, NDUFS2, SAT2, RAB24, VMA22,
AIP, EIF3K, RTL8C, RAB5C, AP1S1, UROD, PAGE4, STARD3, CUEDC2, BRK1, BLVRB, RHOG, PRAF2, MANBAL, NRM, STOML2, MYL5, HSD17B14, PGAM1, C19orf48P, CDIP1, MAD2L2, RP11-196G11.1, SYNGR1, ACD,
NPM3, POLR1D, GAL3ST4, ATP5PO, DNAJC4, GALT, STK16, MYL3, NOB1, OXA1L, SUPT4H1, POLR2E, POLR2G, FUOM, TMED1, STMN3, GET3, LSM2, ISOC2, DMAC2, CLEC11A, BCKDHA, ABHD8, DDAH2, DCTN3,
DCTN2, ECSIT, TMEM14C, RPL30, SLC25A6, PSMB5, PDLIM2, PEMT, ATP6V0D1, THAP8, FBXO17, PRSS30P, SNAPC2, UBXN1, KEAP1, RNF5, MRPS6, PRDX6, EEF1B2, PSMD8, EIF3H, PDZD11, GPATCH3, ATRAID, FUNDC2,
GPX7, GMPR2, HVCN1, SEC13, ALKBH2, GRHPR, RPL35A, MRPL16, SF3A2, DRAP1, IFI27L2, RP11-1021N1.1, SGTA, AC012314.1, AC012314.2, AC012314.3, AC012314.4, AC012314.5, AC012314.6, GSS, ABHD14B, RARRES2, MYG1, PUF60, ZNF428,
SNX17, RNF167, GSTM3, TMEM14A, TXN2, ZNF581, KLF2P2, RPL13A, RAB34, PSMC2, HIGD2A, DHRS4, APBB1, TBCC, RPS15A, CSDC2, ST6GALNAC4, ARMCX6, FIBP, ERGIC3, NUDT16L1, SMIM20, RHOC, TMEM204, LAGE3,
ERAL1, HAX1, WDR83OS, ERCC1, LAMTOR1, TMEM39B, SCAMP3, PPP5C, FAH, NUBP2, PRCC, LRPAP1, SERPINF1, NACAD, UBL7, SNAP47, HCFC1R1, COX7A1, HACL2, RPS5, NPC2, CCDC28B, ALKBH4, TSSC4, LDOC1,
TMEM120A, BAD, NABP2, RPS23, GHDC, NDUFS3, POLD2, KCTD17, DGCR6L, AAR2, COA4, TMEM256-PLSCR3, LY6E, YJU2, SEC61B, ADISSP, EMP3, CUTA, SIX5, LSM10, NDUFS4, COMMD3-BMI1, GSTK1, RNF25, TMEM9,
PLPP1, MLF2, MRPS18B, NUDT1, PPIH, POLR2C, ZC3HC1, MAMSTR, HAGHL, SDF2, WBP1, RPL39L, ZMAT5, GARIN5A, AC009133.22, NACA, RAMP1, DAMA-236L13.20, TIMM22, C14orf119, SF3B5, ELP5, ATOX1, BRAT1, HDDC2,
SIVA1, DEF8, SSR2, AP2A1, MRPL11, RPL5, CAVIN3, HTRA2, YIF1A, WHR1, TMEM198B, RPL18A, BRMS1, BAX, VPS25, RPS10, PSMB6, MAGEH1, CSNK2B, MRPL34, TMEM222, NKIRAS2, NPRL2, EEFSEC, DNAJC30,
RPL18, FBL, NTMT1, AP2S1, CDKN2C, SGF29, C11orf24, MRPL43, HAUS4, MED29, FAHD2A, B3GAT3, RBP1, NAXE, PNKD, NFKBIL1, ARL16, CCS, SLC29A3, SELENOM, COPS9, PIN1, KDELR1, PHF5A, SNRPB,
PRMT1, KLK6, THYN1, NTHL1, RABAC1, JAGN1, GPS1, NR1H3, URM1, RNF7, MRPL58, EEF1D, VAMP5, PRDX4, PSMD13, SHKBP1, DTX1, OAZ2, GSTM5, YIPF3, TCEA2, PYCR1, MPV17, RBMX2, MAGED2
